# ERYTHROCYTE CADMIUM CONCENTRATION IN NEVER SMOKERS

Organism: Homo sapiens
Source: Enrichr library GWAS Catalog 2025
Set type: genes mapped to variants associated with a trait
Resource: https://www.ebi.ac.uk/gwas

Genes (9):
ATP6V1B2 DLGAP1 LACTB2 MBP PSD3 SLC39A8 SUCO TRAM1 XKR9
